# positive regulation of glucagon secretion (GO:0070094)

Organism: Mus musculus
Source: miEAA, GO Annotations indirect mature

microRNAs (9):
- mmu-miR-126a-3p
- mmu-miR-139-5p
- mmu-miR-145a-5p
- mmu-miR-291a-3p
- mmu-miR-294-5p
- mmu-miR-295-5p
- mmu-miR-758-3p
- mmu-miR-7a-5p
- mmu-miR-7b-5p
